Disease: Lafora disease
Species: Rattus norvegicus
Database: Alliance of Genome Resources disease annotations
Description: A progressive myoclonus epilepsy characterized by myoclonus and/or generalized seizures, visual hallucinations, and progressive neurological decline with onset between 8 and 18 years of age that has material basis in homozygous or compound heterozygous mutation in either NHLRC1 on chromosome 6p22.3 or EPM2A on chromosome 6q24.3.
Identifier: DOID:3534
Synonyms: epilepsy, progressive myoclonic 2; EPM2; Lafora's disease; Lafora body disease; Lafora body disorder; Lafora myoclonic epilepsy
Parent terms: is a autosomal recessive disease; is a progressive myoclonus epilepsy; is a Nervous System Heredodegenerative Disorders
Child terms with annotated genes: Lafora disease 2 (1); Lafora disease 1 (1)
Evidence codes: IEA electronic annotation

Associated genes (4):
- Gys1 (glycogen synthase 1): implicated via orthology, IEA based on GYS1 (Hsa), Glys (Dme)
- Epm2a (EPM2A glucan phosphatase, laforin): implicated via orthology, IEA based on EPM2A (Hsa), Epm2a (Mmu), epm2a (Dre)
- Gys2 (glycogen synthase 2): implicated via orthology, IEA based on Glys (Dme)
- Nhlrc1 (NHL repeat containing E3 ubiquitin protein ligase 1): implicated via orthology, IEA based on Nhlrc1 (Mmu)
